GO term: transcription initiation at RNA polymerase II promoter
Species: Canis lupus familiaris
Database: Gene Ontology annotations
Description: A transcription initiation process that takes place at a RNA polymerase II gene promoter. Messenger RNAs (mRNA) genes, as well as some non-coding RNAs, are transcribed by RNA polymerase II.
Identifier: GO:0006367
Synonyms: transcription initiation from Pol II promoter; transcription initiation from RNA polymerase II promoter
Parent terms: is a DNA-templated transcription initiation; part of transcription by RNA polymerase II
Child terms with annotated genes: transcriptional start site selection at RNA polymerase II promoter (1); transcription initiation-coupled chromatin remodeling (36); RNA polymerase II preinitiation complex assembly (24); RNA polymerase II transcription initiation surveillance (16)
Aspect: biological process
Evidence codes: IBA biological aspect of ancestor; IEA electronic annotation

Genes annotated directly: involved in, IEA (22):
A0A8I3PF49 A0A8I3PNV4 A0A8I3PV02 A0A8I3RRI1 A0A8I3S9Z7 CDK7 ERCC3 GTF2A2 GTF2B GTF2H1 GTF2H5 MAZ POLR2E POLR2H POLR2I POLR2L TAF11 TAF2 TAF6 TAF6L TAF7 TAF7L

Genes annotated directly: involved in, IBA; IEA (8):
- CCNH (cyclin H)
- MNAT1 (MNAT1 component of CDK activating kinase)
- POLR2G (RNA polymerase II subunit G)
- TAF10 (TATA-box binding protein associated factor 10)
- TAF4 (TATA-box binding protein associated factor 4)
- TAF4B (TATA-box binding protein associated factor 4b)
- TAF5 (TATA-box binding protein associated factor 5)
- TAF8 (TATA-box binding protein associated factor 8)

Genes annotated directly: involved in, IEA; IBA (6):
GTF2A1 GTF2A1L GTF2E1 GTF2E2 GTF2F1 GTF2F2

Genes annotated directly: involved in, IBA (5):
GTF2H4, GTF2H3, LOC478089, MED8, A0A8I3PFZ0

Further genes annotated to more specific terms (62):
- EGR1 (early growth response 1)
- A0A8I3PNX4
- ATF2 (activating transcription factor 2)
- DPY30 (dpy-30 histone methyltransferase complex regulatory subunit)
- SMARCB1 (SWI/SNF related, matrix associated, actin dependent regulator of chromatin, subfamily b, member 1)
- MEN1 (menin 1)
- KAT8 (lysine acetyltransferase 8)
- TAF1 (TATA-box binding protein associated factor 1)
- INTS2 (integrator complex subunit 2)
- A0A8I3PPJ5
- WBP2 (WW domain binding protein 2)
- CTCFL (CCCTC-binding factor like)
- APOBEC2 (apolipoprotein B mRNA editing enzyme catalytic subunit 2)
- A0A8I3N710
- TET2 (tet methylcytosine dioxygenase 2)
- OGG1 (8-oxoguanine DNA glycosylase)
- INTS13 (integrator complex subunit 13)
- TBP (TATA-box binding protein)
- RBBP5 (RB binding protein 5, histone lysine methyltransferase complex subunit)
- EP300 (E1A binding protein p300)
- A0A8I3QAI9
- TAF3 (TATA-box binding protein associated factor 3)
- VPS72 (vacuolar protein sorting 72 homolog)
- INTS1 (integrator complex subunit 1)
- INTS7 (integrator complex subunit 7)
- INTS5 (integrator complex subunit 5)
- ZNHIT1 (zinc finger HIT-type containing 1)
- INTS8 (integrator complex subunit 8)
- PADI2 (peptidyl arginine deiminase 2)
- INTS3 (integrator complex subunit 3)
- SMARCD1 (SWI/SNF related, matrix associated, actin dependent regulator of chromatin, subfamily d, member 1)
- INTS14 (integrator complex subunit 14)
- A0A8I3P2I6
- INTS12 (integrator complex subunit 12)
- ESR1 (estrogen receptor 1)
- TET1 (tet methylcytosine dioxygenase 1)
- INTS11 (integrator complex subunit 11)
- MACROH2A1 (macroH2A.1 histone)
- ARID5B (AT-rich interaction domain 5B)
- SPHK2 (sphingosine kinase 2)
- MYOCD (myocardin)
- KAT7 (lysine acetyltransferase 7)
- RBM14 (RNA binding motif protein 14)
- TAF9 (TATA-box binding protein associated factor 9)
- DR1 (down-regulator of transcription 1)
- KDM5A (lysine demethylase 5A)
- ATAD2B (ATPase family AAA domain containing 2B)
- TAF12 (TATA-box binding protein associated factor 12)
- INTS9 (integrator complex subunit 9)
- A0A8I3N2N4
- AICDA (activation induced cytidine deaminase)
- TRMT112 (tRNA methyltransferase activator subunit 11-2)
- ATAD2 (ATPase family AAA domain containing 2)
- SPI1 (Spi-1 proto-oncogene)
- KMT2A (lysine methyltransferase 2A)
- PPP2CA (protein phosphatase 2 catalytic subunit alpha)
- A0A8I3N4M9
- PHF2 (PHD finger protein 2)
- INTS15 (integrator complex subunit 15)
- A0A8I3PE00
- A0A8I3RZF2
- A0A8I3NBW8
